GO Molecular Function Annotations 2015
Organism: Homo sapiens
Source: Harmonizome

## gmp reductase activity
Catalysis of the reaction: IMP + NADP(+) + NH(4)(+) = GMP + 2 H(+) + NADPH. (Gene Ontology, GO_0003920)
Genes: GMPR, GMPR2

## ribose phosphate diphosphokinase activity
Catalysis of the reaction: D-ribose 5-phosphate + ATP = 5-phospho-alpha-D-ribose 1-diphosphate + AMP + 2 H(+). (Gene Ontology, GO_0004749)
Genes: PRPS1, PRPS1L1, PRPS2, PRPSAP1, PRPSAP2

## cholesterol 25-hydroxylase activity
Catalysis of the reaction: AH(2) + cholesterol + O(2) = 25-hydroxycholesterol + A + H(2)O. (Gene Ontology, GO_0001567)
Genes: CH25H

## nad(p)+ transhydrogenase activity
Catalysis of the reaction: NADPH + H+ + NAD+ = NADP+ + NADH + H+. (Gene Ontology, GO_0008746)
Genes: DHDH, NNT

## phosphopyruvate hydratase activity
Catalysis of the reaction: 2-phospho-D-glycerate = phosphoenolpyruvate + H2O. (Gene Ontology, GO_0004634)
Genes: ENO1, ENO2, ENO3

## thiosulfate sulfurtransferase activity
Catalysis of the reaction: hydrogen cyanide + thiosulfate = H(+) + sulfite + thiocyanate. (Gene Ontology, GO_0004792)
Genes: MOCS3, MPST, TST

## fumarylpyruvate hydrolase activity
Catalysis of the reaction: fumarylpyruvate + H2O = fumarate + pyruvate + H+. (Gene Ontology, GO_0034545)
Genes: FAHD1

## phosphoribosylaminoimidazole carboxylase activity
Catalysis of the reaction: 5-amino-1-(5-phospho-D-ribosyl)imidazole-4-carboxylate + 2 H(+) = 5-amino-1-(5-phospho-D-ribosyl)imidazole + CO(2). (Gene Ontology, GO_0004638)
Genes: PAICS

## hydroxyacylglutathione hydrolase activity
Catalysis of the reaction: (S)-(2-hydroxyacyl)glutathione + H2O = glutathione + a 2-hydroxy carboxylate. (Gene Ontology, GO_0004416)
Genes: HAGH, PNKD

## frizzled-2 binding
Interacting selectively and non-covalently with frizzled-2 (fz2). (Gene Ontology, GO_0005110)
Genes: WNT3A, WNT5A

## amidine-lyase activity
Catalysis of the release of amides or amidines by the cleavage of a carbon-nitrogen bond or the reverse reaction with an amide or amidine as a substrate. (Gene Ontology, GO_0016842)
Genes: ADSL, ASL, PAM

## glycine amidinotransferase activity
Catalysis of the reaction: L-arginine + glycine = L-ornithine + guanidinoacetate. (Gene Ontology, GO_0015068)
Genes: GATM

## glycerophosphocholine cholinephosphodiesterase activity
Catalysis of the reaction: sn-glycero-3-phosphocholine + H(2)O = choline phosphate + glycerol + H(+). (Gene Ontology, GO_0047390)
Genes: ENPP6

## glutamate-trna(gln) ligase activity
Catalysis of the reaction: tRNA(Glx) + L-glutamate + ATP = glutamyl-tRNA(Glx) + diphosphate + AMP. (Gene Ontology, GO_0050561)
Genes: EARS2

## bis(5'-nucleosyl)-tetraphosphatase activity
Catalysis of the hydrolysis of P(1),P(4)-bis(5'-nucleosyl)tetraphosphate into two nucleotides. (Gene Ontology, GO_0008796)
Genes: NUDT2

## ribokinase activity
Catalysis of the reaction: ATP + D-ribose = ADP + D-ribose 5-phosphate. (Gene Ontology, GO_0004747)
Genes: RBKS

## deoxyhypusine monooxygenase activity
Catalysis of the reaction: protein N6-(4-aminobutyl)-L-lysine + donor-H2 + O2 = protein N6-((R)-4-amino-2-hydroxybutyl)-L-lysine + acceptor + H2O. (Gene Ontology, GO_0019135)
Genes: DOHH

## leukotriene-c4 synthase activity
Catalysis of the reaction: leukotriene C(4) = glutathione + leukotriene A(4). (Gene Ontology, GO_0004464)
Genes: ALOX5AP, LTC4S, MGST2

## gmp synthase activity
Catalysis of the reaction: ATP + xanthosine 5'-phosphate + NH3 = AMP + diphosphate + GMP. (Gene Ontology, GO_0003921)
Genes: GMPS

## gtp cyclohydrolase activity
Catalysis of the hydrolysis of the imidazole ring of GTP, releasing formate. Two C-N bonds are hydrolyzed and the pentase unit is isomerized. (Gene Ontology, GO_0003933)
Genes: GCH1, NIF3L1

## uridine nucleotide receptor activity
Combining with UTP or UDP to initiate a change in cell activity. (Gene Ontology, GO_0015065)
Genes: P2RY14, P2RY4, P2RY6

## ctp:trna cytidylyltransferase activity
Catalysis of the reaction: a tRNA precursor + CTP = a tRNA with a 3' cytidine end + diphosphate. (Gene Ontology, GO_0052927)
Genes: TRNT1

## melanin-concentrating hormone activity
The action characteristic of melanin-concentrating hormone, a cyclic peptide hormone that, upon receptor binding, induces melanin aggregation in melanocytes, and is also involved in regulating food intake and energy balance in mammals. (Gene Ontology, GO_0030354)
Genes: PMCH

## copper-dependent protein binding
Interacting selectively and non-covalently with any protein or protein complex (a complex of two or more proteins that may include other nonprotein molecules), in the presence of copper. (Gene Ontology, GO_0032767)
Genes: ATOX1, ATP7A, FKBP4

## prolactin receptor activity
Combining with prolactin and transmitting the signal from one side of the membrane to the other to initiate a change in cell activity. (Gene Ontology, GO_0004925)
Genes: PRLR

## thymidine phosphorylase activity
Catalysis of the reaction: thymidine + phosphate = thymine + 2-deoxy-D-ribose 1-phosphate. (Gene Ontology, GO_0009032)
Genes: TYMP

## serotonin:sodium symporter activity
Catalysis of the transfer of a solute or solutes from one side of a membrane to the other according to the reaction: serotonin(out) + Na+(out) = serotonin(in) + Na+(in). (Gene Ontology, GO_0005335)
Genes: SLC6A4

## peptidyl-histidine dioxygenase activity
Catalysis of the reaction: peptidyl L-histidine + 2-oxoglutarate + O2 = peptidyl hydroxy-L-histidine + succinate + CO2. (Gene Ontology, GO_0036139)
Genes: HIF1AN

## hemoglobin alpha binding
Interacting selectively and non-covalently with a hemoglobin alpha chain. (Gene Ontology, GO_0031721)
Genes: HBE1

## inositol-3,5-bisdiphosphate-2,3,4,6-tetrakisphosphate 5-diphosphatase activity
Catalysis of the reaction: 3,5-bisdiphosphoinositol-1D-myo-inositol 2,3,4,6-tetrakisphosphate + H2O = 3-diphospho-1D-myo-inositol 1,2,4,5,6-pentakisphosphate + phosphate + H+. (Gene Ontology, GO_0052848)
Genes: NUDT10, NUDT11, NUDT3, NUDT4

